Pathway: Medium Chain Acyl-CoA Dehydrogenase Deficiency (MCAD)
Species: Rattus norvegicus
Database: PathWhiz, Enrichment Map gene sets
Identifier: PW000518
Note: members projected from human orthologs

Genes (14):
- Acadl (acyl-CoA dehydrogenase, long chain)
- Acads (acyl-CoA dehydrogenase short chain)
- Acadm (acyl-CoA dehydrogenase medium chain)
- Acaa2 (acetyl-CoA acyltransferase 2)
- Acat1 (acetyl-CoA acetyltransferase 1)
- Echs1 (enoyl-CoA hydratase, short chain 1)
- Hadha (hydroxyacyl-CoA dehydrogenase trifunctional multienzyme complex subunit alpha)
- Cpt2 (carnitine palmitoyltransferase 2)
- Gcdh (glutaryl-CoA dehydrogenase)
- Cpt1a (carnitine palmitoyltransferase 1A)
- Acsl1 (acyl-CoA synthetase long-chain family member 1)
- Acadsb (acyl-CoA dehydrogenase, short/branched chain)
- Hadhb (hydroxyacyl-CoA dehydrogenase trifunctional multienzyme complex subunit beta)
- Acadvl (acyl-CoA dehydrogenase, very long chain)
